Organism: Homo sapiens
Source: Enrichr library Jensen TISSUES
Set type: genes or proteins expressed in a tissue or cell type
Resource: http://tissues.jensenlab.org/

Genes (66):
ADH1A, AGK, AGPS, ALB, ALK, ARMC1, ARPC1A, BIK, CCL11, CCL17, CD4, CD40LG, CD63, CD79A, CDIPT, CHMP2A, CUL1, DDX41, ENPP3, EPX, FOXP3, GUSB, GZMK, HLA-DRB5, HRH1,
IL10, IL13, IL4, IL5, LOXL1, MATK, MRPL27, MS4A2, MSMB, MT-ATP6, MT-TC, MT-TD, MT-TF, MT-TG, MT-TH, MT-TT, NPL, OPN1LW, PDC, PDCL, PEDS1, PGM2, RCOR1, RHNO1, RNASE3,
RPS16, SCP2, SIGLEC12, SKP1, SLF1, SLF2, SMOC1, SMS, SNORA13, SNORA9, SPARC, SPICE1, SPTSSA, TRS-AGA2, TTC6, YBX2

Gene list: Pollen
